# Ereg

Organism: Mus musculus
Source: miEAA, miRTarBase mature

microRNAs (4):
- mmu-miR-338-5p
- mmu-miR-339-5p
- mmu-miR-466f-3p
- mmu-miR-467f
